# mutation frequency: decreased

Organism: Candida albicans SC5314
Source: Candida Genome Database phenotype annotations

The frequency with which mutations occur.

Genes whose perturbation gives this phenotype (1):
- RAD52 (recombinase): null, heterozygous diploid, classical genetics, decreased UV-induced loss of heterozygosity (LOH); phenotype is intermediate between that of wild ty PMID:18026727; null, homozygous diploid, classical genetics, decreased UV-induced loss of heterozygosity (LOH) PMID:18026727
